# regulation of terminal button organization (GO:2000331)

Organism: Mus musculus
Source: miEAA, GO Annotations indirect mature

microRNAs (6):
mmu-miR-149-5p, mmu-miR-301b-3p, mmu-miR-24-3p, mmu-miR-7b-5p, mmu-miR-136-5p, mmu-miR-362-5p
